Organism: Saccharomyces cerevisiae S288C
Source: Gene Ontology annotations
Aspect: molecular function
Evidence codes: IDA direct assay

Genes annotated directly (3):
- ARA1 (D-arabinose 1-dehydrogenase (NAD(P)(+)) ARA1): enables, IDA (part of acetoin metabolic process) PMID:33845171
- ORA1 (oxidoreductase): enables, IDA (part of acetoin metabolic process) PMID:33845171
- YPR1 (trifunctional aldehyde reductase/carbonyl reductase (NADPH)/glucose 1-dehydrogenase (NADP(+)) YPR1): enables, IDA (part of acetoin metabolic process) PMID:33845171

GO term: diacetyl reductase ((S)-acetoin forming) (NAD+) activity
Catalysis of the reaction: (S)-acetoin + NAD+ = diacetyl + H+ + NADH. This reaction is catalyzed in the reverse direction.
Identifier: GO:0052588
Parent terms: is a acetoin dehydrogenase (NAD+) activity
